Phenotype: Sacroiliac arthritis
Species: Homo sapiens
Database: Human Phenotype Ontology gene annotations
Description: Inflammation of the sacroiliac joint, generally accompanied by lower back pain.
Identifier: HP:0012317
Synonyms: Sacroiliitis
Parent terms: is a Osteoarthritis; is a Abnormal sacroiliac joint morphology

Genes with this phenotype in their diseases (1):
- HLA-B (major histocompatibility complex, class I, B): Reactive arthritis (ORPHA:29207, occasional); ankylosing spondylitis 1 (OMIM:106300)
